# L-proline biosynthetic process

Organism: Saccharomyces cerevisiae S288C
Source: Gene Ontology annotations
Aspect: biological process
Evidence codes: IBA biological aspect of ancestor; IDA direct assay; IEA electronic annotation; IMP mutant phenotype; RCA reviewed computational analysis

The chemical reactions and pathways resulting in the formation of L-proline, an L-enantiomer of a chiral, cyclic, nonessential alpha-amino acid found in peptide linkage in proteins.

Genes annotated directly (5):
- PRO3 (pyrroline-5-carboxylate reductase): involved in, IMP PMID:1508147; IMP PMID:2824433; IEA; IBA; 1 more
- YHR033W (putative glutamate 5-kinase): involved in, IEA; IBA
- PRO1 (glutamate 5-kinase): involved in, IDA PMID:12513997; IEA; IBA; RCA
- CAR2 (ornithine-oxo-acid transaminase): involved in, IEA
- PRO2 (glutamate-5-semialdehyde dehydrogenase): involved in, IDA PMID:12513997; IEA; RCA

Identifier: GO:0055129
Parent terms: is a L-proline metabolic process; is a glutamate family amino acid biosynthetic process
